# TARDBP

Organism: Homo sapiens
Source: miEAA, miRTarBase mature

microRNAs (50):
- hsa-miR-1229-3p
- hsa-miR-1238-3p
- hsa-miR-125b-5p
- hsa-miR-1260b
- hsa-miR-1276
- hsa-miR-1302
- hsa-miR-15b-5p
- hsa-miR-183-3p
- hsa-miR-186-5p
- hsa-miR-192-5p
- hsa-miR-27a-3p
- hsa-miR-27b-3p
- hsa-miR-3123
- hsa-miR-3529-3p
- hsa-miR-3613-3p
- hsa-miR-3919
- hsa-miR-4278
- hsa-miR-4282
- hsa-miR-4298
- hsa-miR-4311
- hsa-miR-4452
- hsa-miR-4698
- hsa-miR-4716-3p
- hsa-miR-4723-5p
- hsa-miR-4742-3p
- hsa-miR-4778-3p
- hsa-miR-513a-5p
- hsa-miR-520d-5p
- hsa-miR-524-5p
- hsa-miR-548av-5p
- hsa-miR-548c-3p
- hsa-miR-548k
- hsa-miR-548n
- hsa-miR-5698
- hsa-miR-583
- hsa-miR-670-3p
- hsa-miR-6732-5p
- hsa-miR-6780a-3p
- hsa-miR-6794-5p
- hsa-miR-6805-5p
- hsa-miR-6870-5p
- hsa-miR-6881-3p
- hsa-miR-7111-3p
- hsa-miR-7111-5p
- hsa-miR-7153-3p
- hsa-miR-7846-3p
- hsa-miR-8054
- hsa-miR-8485
- hsa-miR-877-3p
- hsa-miR-93-3p
